GO term: cohesin loader activity
Species: Candida albicans SC5314
Database: Gene Ontology annotations
Description: Facilitating a conformational change to load a cohesin complex around sister chromatids.
Identifier: GO:0061775
Synonyms: cohesin loading activity
Parent terms: is a catalytic activity, acting on DNA
Aspect: molecular function
Evidence codes: IEA electronic annotation

Genes annotated directly (1):
- CAALFM_C407220CA (cohesin-loading factor complex subunit): enables, IEA
